Gene list: A431 GEN higher compared to A431
Species: Homo sapiens
Database: Enrichr library Enrichr Users Contributed Lists 2020
Set type: gene lists contributed by users
Resource: https://maayanlab.cloud/Enrichr

Genes (37):
ANXA2, ANXA2P2, ANXA8, ANXA8L1, ATP2A3, BCLAF1, CD9, COMT, COPG2, CTTN, DNAJB1, DSTN, ECH1, ENO1, GBP1, GBP2, GBP3, HNRNPA1, HNRNPA1L2, HNRNPA1L3, HNRNPAB, MRPL21, MVD, MYO1D, NCAPG,
PEF1, PTK7, RPLP1, RPS7, S100A2, SCRN1, SEC23A, SRSF3, SSR4, TARDBP, TRA2B, UBE2D3
